Gene list: ABCD syndrome
Species: Homo sapiens
Database: Enrichr library Rare Diseases AutoRIF ARCHS4 Predictions
Set type: genes associated with a disease
Resource: https://amp.pharm.mssm.edu/geneshot/

Genes (200):
ABCD1 ABHD12 ABTB2 ACADVL ACP2 ACSL5 ADAMDEC1 ADH1C AKT1S1 ALDH4A1 ALDOB AMDHD2 AMN ANAPC2 ANPEP AOC1 AP1B1 AP3D1 APH1A APOA5 ARHGEF10L ARHGEF11 ARHGEF16 ASL ATP13A1
ATP1A1 ATXN2L BAG6 BAIAP2L2 BCL3 C1orf115 C1QA C1QC C2 C4A C8A C8B C9 CAPN15 CCL15-CCL14 CD68 CDHR2 CDHR5 CEBPB CENPB CES2 CFB CHERP CHMP4B CLCN7
CLPTM1 CLRN3 CLUH CORO1B CREB3L3 CTSD CTSZ CYP2C18 CYP2C9 CYP4F12 CYP4F2 DGAT1 DNM2 DOT1L DPP7 DUS1L EHD1 ENTPD8 EPHX1 EPN1 EPOP EPS8L3 ERF ESRRA F9
FABP1 FBXW5 FCGRT FURIN GAA GAK GJB1 GLYCTK GNA11 GNB2 GPT GRAMD1A GRAMD4 GRINA GRN HELZ2 HNF4A ICAM1 IER3 INF2 INTS1 ITIH1 ITIH4 KCNQ1 KHK
KHSRP KIAA2013 LAMP1 LONP1 LRP5 MAFK MAN2B1 MAP3K11 MAPKAPK2 MAT1A MBL2 MGAT1 MGAT4B MISP MMP19 MOGAT2 MOGS MST1 MYO1A NAGLU NAT2 NBL1 NECTIN2 NFKB2 NHERF4
NINJ1 NR1H4 NR1I2 NUCB1 OGFR OSGIN1 OTC P4HB PC PCK1 PCK2 PCNX3 PFKFB3 PFKL PHRF1 PIM3 PLCB3 PLEKHM2 POR PPP6R1 PRAP1 PRKCSH PTBP1 PTPN23 RAB35
RAB5C RELB REPIN1 REXO1 RNF19B SBF1 SBNO2 SCAF1 SDF4 SEC16B SELENOP SEPHS2 SEPTIN9 SIGLEC1 SLC12A7 SLC22A1 SLC25A10 SLC25A47 SLC27A4 SLC2A2 SLC38A10 SLC39A5 SLC4A2 SLC66A2 SMG5
SPHK1 SPSB1 SQOR SRC SYMPK TAOK2 TICAM1 TMEM259 TMEM63B TNFRSF14 TNIP1 TOM1 TPCN1 TRAF1 TRIP10 U2AF2 UGT2B7 UPF1 USF2 WDR81 XAB2 XXBAC-BPG116M5.17 ZC3H12A ZNF598 ZNF865
